Organism: Homo sapiens
Source: MSigDB 2026.2.Hs, GO biological process

Members (56):
- HAVCR2 (hepatitis A virus cellular receptor 2)
- LILRB2 (leukocyte immunoglobulin like receptor B2)
- LGALS9 (galectin 9)
- BTLA (B and T lymphocyte associated)
- ZBTB7B (zinc finger and BTB domain containing 7B)
- FOXP3 (forkhead box P3)
- IL4I1 (interleukin 4 induced 1)
- HLA-DRB1 (major histocompatibility complex, class II, DR beta 1)
- PLA2G2D (phospholipase A2 group IID)
- IHH (Indian hedgehog signaling molecule)
- PLA2G5 (phospholipase A2 group V)
- BMP4 (bone morphogenetic protein 4)
- MIR181C (microRNA 181c)
- GPNMB (glycoprotein nmb)
- PLA2G2A (phospholipase A2 group IIA)
- SDC4 (syndecan 4)
- RIPOR2 (RHO family interacting cell polarization regulator 2)
- PRKAR1A (protein kinase cAMP-dependent type I regulatory subunit alpha)
- ARG1 (arginase 1)
- LAPTM5 (lysosomal protein transmembrane 5)
- IL10 (interleukin 10)
- CRTAM (cytotoxic and regulatory T cell molecule)
- PTPN11 (protein tyrosine phosphatase non-receptor type 11)
- LILRB1 (leukocyte immunoglobulin like receptor B1)
- TNFRSF21 (TNF receptor superfamily member 21)
- TNFRSF14 (TNF receptor superfamily member 14)
- SCRIB (scribble planar cell polarity protein)
- SLC4A2 (solute carrier family 4 member 2)
- PLA2G2F (phospholipase A2 group IIF)
- VSIG4 (V-set and immunoglobulin domain containing 4)
- GLMN (glomulin)
- BTN2A2 (butyrophilin subfamily 2 member A2)
- CDKN2A (cyclin dependent kinase inhibitor 2A)
- LGALS9B (galectin 9B)
- VSIR (V-set immunoregulatory receptor)
- XCL1 (X-C motif chemokine ligand 1)
- ARG2 (arginase 2)
- LGALS9C (galectin 9C)
- SPN (sialophorin)
- PDCD1LG2 (programmed cell death 1 ligand 2)
- CTLA4 (cytotoxic T-lymphocyte associated protein 4)
- CEBPB (CCAAT enhancer binding protein beta)
- TMEM131L (transmembrane 131 like)
- CR1 (complement C3b/C4b receptor 1 (Knops blood group))
- RC3H1 (ring finger and CCCH-type domains 1)
- GNRH1 (gonadotropin releasing hormone 1)
- LILRB4 (leukocyte immunoglobulin like receptor B4)
- CD274 (CD274 molecule)
- FOXJ1 (forkhead box J1)
- HLA-G (major histocompatibility complex, class I, G)
- PRNP (prion protein (Kanno blood group))
- DLG5 (discs large MAGUK scaffold protein 5)
- TARM1 (T cell-interacting, activating receptor on myeloid cells 1)
- VTCN1 (V-set domain containing T cell activation inhibitor 1)
- HLA-E (major histocompatibility complex, class I, E)
- TWSG1 (twisted gastrulation BMP signaling modulator 1)

Gene set: GOBP_NEGATIVE_REGULATION_OF_T_CELL_PROLIFERATION
negative regulation of T cell proliferation
Exact source: GO:0042130
